Organism: Homo sapiens
Source: Enrichr library Rummagene signatures
Set type: gene sets mined from supplementary tables of open-access papers
Resource: https://rummagene.com/

Labelled up (189):
TPM3, TRPV6, MTUS1, NUTM2E, PIPOX, REPS2, POR, PPP1R1B, COL5A1, PLA2G3, UCP2, SLC5A6, ERMP1, LAD1, SULF1, KAZN, PTAFR, CDC25A, CD36, SNAI2, LYST, PBXIP1, FBXO46, WDR75, MAP3K12,
NIPSNAP2, FAM131B, KLF15, NAALADL2, UNC5CL, HMGCS2, DNHD1, ENG, LIMCH1, PDK2, BAIAP3, DHCR24, CCNE1, KIAA1549L, IGFBP3, THSD7A, CDNF, SMIM14, G0S2, SLC11A2, BCL6, CAMKK1, ASS1, PNMT, FBXW5,
MYLK, MAML2, PPP1R16B, ATP8A1, ITGB6, PLEKHM1, CHSY3, WNT6, CALD1, BCAS3, CPM, HTR3A, NGEF, CRISP3, MCTP2, MPL, OVOL1, C3, LAMB2, NUTM2D, RBM47, EHMT1, DPEP1, PAG1, KCNE1,
TMC4, DTNA, DYNC1I2, ADSS1, SULT1A1, MXRA8, RAB31, FOXO1, CMYA5, MAL, GTF2IRD1, SERPINB7, PTX3, CCND1, OSBPL6, AGT, TUBB6, MARCKS, IGF2BP3, CASK, GASK1B, GRHL1, CTSZ, CES2, ACSS3,
ACSF2, SULT1A3, SEC16A, GRAMD2A, NKD2, CDCA7, SEMA4A, LYPD2, PAQR6, ATP9B, SH3KBP1, PMEPA1, ERBB3, NUTM2A, IFT140, RAB33A, BDKRB1, TP53INP2, AHCYL1, ZNF880, KCNJ15, BNC1, CCDC154, SULT1A4, RAPGEF3,
ABCA5, SPON2, FOXO4, PAPLN, SZT2, ALDH5A1, PGLS, POLR3G, SULT1A2, PLEKHA6, GGT5, PEA15, NUTM2G, RAB5B, STRA6, TIE1, EPHB3, MCM6, STK38, ANGPT1, CDK14, NUTM2B, NUTM2F, LGALS8, RPS6KA2,
FGR, FBXL16, ACSL1, TPRG1, SLC9A2, ACVR1, CTSH, ORMDL1, GPR39, GPR68, PRKAR2B, ZNF608, BBC3, WBP2, DCHS1, PADI1, LANCL2, ERRFI1, GRM5, LHFPL6, TMEM98, CD99L2, EIF5A2, LRSAM1, TCEANC,
NTN4, BMAL2, NOS1AP, SCX, IDH1, FGFBP1, EPHA4, NTSR1, MR1, DUSP7, PREX1, FBXO32, RAB15, EPB41L1

Set: PMC6593675-PATH-248-191-s003.xlsx-Sheet1-TBX3 Promotes Progression Of Pre-Invasive Breast Cancer Cells By Inducing EMT And Directly Up-Regulating SLUG
Study: PMC6593675
